Regulator: Zfpm1 (zinc finger protein, multitype 1)
Species: Mus musculus
Database: RegNetwork

Targets (15):
- Mta1 (metastasis associated 1)
- Kdm1a (lysine (K)-specific demethylase 1A)
- Rbbp7 (retinoblastoma binding protein 7, chromatin remodeling factor)
- Hdac2 (histone deacetylase 2)
- Gata1 (GATA binding protein 1)
- Rbbp8 (retinoblastoma binding protein 8, endonuclease)
- Gata5 (GATA binding protein 5)
- Zfpm2 (zinc finger protein, multitype 2)
- Gata3 (GATA binding protein 3)
- Mta2 (metastasis-associated gene family, member 2)
- Gata2 (GATA binding protein 2)
- Ctbp1 (C-terminal binding protein 1)
- Gata6 (GATA binding protein 6)
- Hdac1 (histone deacetylase 1)
- Ctbp2 (C-terminal binding protein 2)
